# oligopeptide transmembrane transporter activity

Organism: Xenopus laevis
Source: Gene Ontology annotations
Aspect: molecular function
Evidence codes: IEA electronic annotation

Enables the transfer of oligopeptides from one side of a membrane to the other. Oligopeptides are molecules that contain a small number (2 to 20) of amino-acid residues connected by peptide linkages.

Genes annotated directly (2):
- slc15a2.L (solute carrier family 15 member 2 L homeolog): enables, IEA
- slc15a2.S (solute carrier family 15 member 2 S homeolog): enables, IEA

Further genes annotated to more specific terms (3):
abcb9.L, slc15a4.L, slc25a40.L

Identifier: GO:0035673
Parent terms: is a transmembrane transporter activity
Child terms with annotated genes: ABC-type oligopeptide transporter activity (1); tripeptide transmembrane transporter activity (1); dipeptide transmembrane transporter activity (3)
